actomyosin contractile ring assembly
Bos taurus, Gene Ontology annotations

The process of assembly of a ring composed of actin, myosin, and associated proteins that will function in cytokinesis.

Identifier: GO:0000915
Synonyms: contractile ring assembly; cytokinesis, actomyosin contractile ring assembly
Parent terms: is a assembly of actomyosin apparatus involved in cytokinesis; is a actomyosin contractile ring organization
Aspect: biological process
Evidence codes: IBA biological aspect of ancestor

Genes annotated directly (1):
- RTKN (rhotekin): involved in, IBA
